Organism: Arabidopsis thaliana
Source: Gene Ontology annotations
Aspect: molecular function
Evidence codes: IBA biological aspect of ancestor; IPI physical interaction

Genes annotated directly (4):
- RACK1C_AT: enables, IBA
- RACK1B_AT: enables, IBA
- AT4G23110 (insulin-like growth factor binding protein): enables, IPI with CKA2, CKA1 PMID:30597831
- ATARCA (Transducin/WD40 repeat-like superfamily protein): enables, IBA

GO term: protein kinase C binding
Binding to protein kinase C.
Identifier: GO:0005080
Synonyms: PKC alpha binding; PKC binding; PKC delta binding; PKC eta binding
Parent terms: is a protein kinase binding
